Gene list: MTA1
Species: Homo sapiens
Database: Harmonizome dataset Pathway Commons Protein-Protein Interactions
Description: metastasis associated 1. This gene encodes a protein that was identified in a screen for genes expressed in metastatic cells, specifically, mammary adenocarcinoma cell lines. Expression of this gene has been correlated with the metastatic potential of at least two types of carcinomas although it is also expressed in many normal tissues. The role it plays in metastasis is unclear. It was initially thought to be the 70kD component of a nucleosome remodeling deacetylase complex, NuRD, but it is more likely that this component is a different but very similar protein. These two proteins are so closely related, though, that they share the same types of domains. These domains include two DNA binding domains, a dimerization domain, and a domain commonly found in proteins that methylate DNA. The profile and activity of this gene product suggest that it is involved in regulating transcription and that this may be accomplished by chromatin remodeling. Two transcript variants encoding different isoforms have been found for this gene. [provided by RefSeq, Feb 2011] (NCBI Entrez Gene Database, 9112)
Link: http://www.ncbi.nlm.nih.gov/gene/9112
Set type: interacting protein
Association: protein-protein associations from low-throughput or high-throughput protein-protein interaction data
Measurement: association by data aggregation

Genes (437):
IPO5, CLN6, NELFCD, MNAT1, LRRK2, DNTTIP1, SNRNP70, SLC25A12, HTR4, H2AC6, TP53, ATP5F1C, CTBP2, HADHA, HSPA4L, RAB1B, TIMM13, SLC7A5, XPO5, RHBDD2, PPP2R5C, PELO, SLC16A1, SRRM2, TXNDC5,
H2BC17, HIF1A, TIMM23, H2BC7, GPR183, PSMD3, MARS1, HSD17B12, STT3A, TUFM, SLC25A6, TUBB6, IFIH1, CANX, RNF2, BLOC1S1, PWWP2A, GLUD1, IRS4, CCT4, HNRNPH1, ARID4B, SIN3B, ZFPM2, PSMC5,
TOMM22, HIGD1A, LZTR1, SUMO3, ESD, MICOS13, H2BC26, IKZF2, TRAP1, SNRPF, GTF3C6, H2AC21, H3C2, ESYT2, SLC25A1, CDK2AP2, BEND3, H2AC7, CEPT1, KPNA2, TECR, H2BC18, LYPLAL1, HIC1, ACADM,
GANAB, NUP205, RREB1, ZBTB2, PFDN2, BBX, MAGED2, TCP1, KPNA3, RPL13, HDIP1, IMPDH2, ACTL6A, SUDS3, FAF2, XPOT, RPL31, DARS1, HSF1, AP1G1, ERP44, ZNF592, H2AC1, SCO2, MAGED1,
PHF21A, POLDIP2, ECPAS, TMED10, DNAJA2, AURKB, PARK7, CHD7, ARID5B, HMG20A, XRCC6, EGLN3, TUBA1C, MIDEAS, ZMYM3, NR2C1, H2BC21, RPL21, SMC4, EMD, NDUFA8, CCDC85C, CLPP, TNRC18, NUCLEOLIN,
MAD2L1, S100A11, SUMO2, RPN2, TUBA1A, TIMM50, RPLP1, DPM1, KDM5A, TAF1A, ATP5PO, SIX3, SAP30, ATP5MK, VCP, CYB5R3, BRMS1, MBD3, TUBB3, ZNF687, POLD3, TBL1XR1, H2AC4, COXFA4, SDF4,
ZNF827, CFL1, TMEM33, AGK, H2BC3, GSE1, HSP90AA1, KPNA6, ATP2A2, CDYL, CSNK2B, IPO7, RERE, GATAD2B, KDELR2, CHD4, TRERF1, SDHA, NR2C2, DNMT3B, HNRNPH2, CCT6A, RPL6, COPA, PFDN5,
ADNP, NARS1, ZFPM1, LMO4, GTF3C3, LAGE3, MTA3, ATXN10, H2BC14, PGRMC1, ALG1, OSBPL8, TUBB4A, ATP5MF, MBD3L1, SLC25A4, RPL3, EED, CDC42EP1, TRMT61A, STUB1, EP300, EHMT2, DNAJA4, HACD3,
FOXP1, FOXK2, RB1, SLC3A2, IDH2, SLC25A19, CCT5, H2BC5, RBBP4, VIM, PHF12, H2BC15, H2BC12, RPL29, TRIM28, RCN2, H2AC13, MTA2, COPB1, KPNA1, PRKDC, WDR6, HAX1, HYOU1, MAIP1,
RAB7A, BAG2, TIMMDC1, PPP6R3, SF3B3, MIER1, BCL11A, PPP2R5E, RPN1, SH3GLB1, SLC25A10, DNAJA1, NUP93, TAF1C, SEC61B, H2AC25, IMMT, CHD3, FKBP8, RCOR2, SLC25A3, SIN3A, SLC25A33, SLC39A7, LARS1,
PI4KA, GTF3C1, SLC25A21, USP7, PRPF8, DDX18, H2AC19, RFC3, RCOR1, EIF3H, UBC, H2AC20, GRB2, H4C6, SUZ12, SAP30L, HSPBP1, COPG2, MBD2, LETM1, KPNA4, ESR1, H2AC14, ZNF521, IKZF1,
DDOST, ZEB2, TAF1D, ASPH, HSPH1, GCN1, VDAC1, CSNK1G2, MBD3L2, POLR2H, WIZ, AKAP8L, USP24, H2BC11, H3C15, PHB1, RPL7, DNMT1, CCT3, UBE2I, BRMS1L, MDM2, STAT3, ELOC, HNRNPM,
RPL5, SEC22B, CCNH, OSGEP, MIER2, SEC61A1, HMG20B, ARID4A, RPL23, DYNLL1, ZMYM2, CDKN2A, CDK2, ATR, TUBA1B, CDK2AP1, PPP2CA, ZNF217, XPO1, EIF3I, SSR3, EEF1A1, MGME1, EPRS1, RPL18,
WDR5, GATAD2A, PHB2, BCL11B, SMC3, GTF3C5, FAR1, RPS27A, APPL1, PFDN6, ZNF516, SDF2L1, JUN, UBE2S, RBBP7, H2AC12, H2BC9, CHD2, SLC25A11, TARS2, NAA10, DDX6, IARS1, FOXK1, GTF2I,
RUVBL2, EEF1A1P5, TUBB2B, CTBP1, DNAJB1, MAT2A, SSR1, MLF2, ZNF609, TUBB, FANCI, SOX2, HDAC2, PITX3, SINHCAF, THOC2, SRPRB, CDIPT, VBP1, SSR4, ITGB3BP, GATAD1, HUWE1, SLC25A22, EGLN1,
H2BC13, BSG, CDK7, EGLN2, TOMM70, RPL24, H2BC1, ING1, SLC1A5, RCOR3, PPP6C, H3-4, ZNF512B, STIP1, TAF1B, ADH5, SLC25A13, HSPA4, RPS27, ZMYND8, ATP1A1, RARS1, ATP5F1A, PSMC2, EHMT1,
CAD, EMSY, STAT2, GCDH, TBP, TRAFD1, SPTLC1, DNAJB11, TUBB4B, KDM1A, CEBPA, MIER3, ACOT8, MTHFD2, TMPO, RUVBL1, PCBP2, SLC2A1, HDAC1, CSNK2A1, NACC2, EEF1A2, DDB1, CCT2, EIF3B,
ING2, ELAVL1, HEATR1, RPLP0, RPS7, UBTF, STAT1, HSPA5, SAP130, ADRM1, HNRNPF, CLPX
